Organism: Xenopus tropicalis
Source: Alliance of Genome Resources disease annotations
Evidence codes: IEA electronic annotation

Associated genes (16):
- alpi (alkaline phosphatase, intestinal, gene 1): implicated via orthology, IEA based on PHO8 (Sce)
- alpi.2 (alkaline phosphatase, intestinal, gene 2): implicated via orthology, IEA based on PHO8 (Sce)
- alpl (alkaline phosphatase, liver/bone/kidney): implicated via orthology, IEA based on PHO8 (Sce)
- arhgap28 (Rho GTPase activating protein 28): marker via orthology, IEA based on ARHGAP28 (Hsa)
- epb41l3 (erythrocyte membrane protein band 4.1-like 3): marker via orthology, IEA based on EPB41L3 (Hsa)
- gstm1 (glutathione S-transferase mu 1): implicated via orthology, IEA based on GSTM3 (Hsa)
- hgf (hepatocyte growth factor): marker via orthology, IEA based on HGF (Hsa)
- kmt2d (lysine methyltransferase 2D): marker via orthology, IEA based on KMT2D (Hsa)
- mn1: implicated via orthology, IEA based on MN1 (Hsa)
- mtrr (5-methyltetrahydrofolate-homocysteine methyltransferase reductase): implicated via orthology, IEA based on MTRR (Hsa)
- nf2 (NF2, moesin-ezrin-radixin like (MERLIN) tumor suppressor): implicated via orthology, IEA based on NF2 (Hsa)
- smarcb1 (SWI/SNF related BAF chromatin remodeling complex subunit B1): implicated via orthology, IEA based on SMARCB1 (Hsa)
- smarce1 (SWI/SNF related BAF chromatin remodeling complex subunit E1): implicated via orthology, IEA based on SMARCE1 (Hsa)
- spon2 (spondin 2, extracellular matrix protein): marker via orthology, IEA based on SPON2 (Hsa)
- xrcc1 (X-ray repair complementing defective repair in Chinese hamster cells 1): implicated via orthology, IEA based on XRCC1 (Hsa)
- xrcc3 (X-ray repair complementing defective repair in Chinese hamster cells 3): implicated via orthology, IEA based on XRCC3 (Hsa)

Further genes annotated to more specific terms (4):
- pdgfb (platelet derived growth factor subunit B)
- pten (phosphatase and tensin homolog)
- sufu (SUFU negative regulator of hedgehog signaling)
- tp53 (tumor protein p53)

Disease: meningioma
A central nervous system cancer that are manifested in the central nervous system and arise from the arachnoid cap cells of the arachnoid villi in the meninges.
Identifier: DOID:3565
Synonyms: meningiomas; meningiomatoses; meningiomatosis; meningothelial cell tumor; multiple meningioma; multiple meningiomas
Parent terms: is a central nervous system cancer; is a Nerve Tissue Neoplasms; is a Vascular Tissue Neoplasms; is a Meningeal Neoplasms
Child terms with annotated genes: familial meningioma (6); meninges sarcoma (1)
